Organism: Rattus norvegicus
Source: Gene Ontology annotations
Aspect: cellular component
Evidence codes: IBA biological aspect of ancestor; IDA direct assay; IEA electronic annotation; IEP expression pattern; ISO sequence orthology

Genes annotated directly (4):
- Ina: is active in, IDA (part of glutamatergic synapse; part of brain) PMID:9310396; IDA (part of glutamatergic synapse; part of cerebral cortex) PMID:9310396; IEP (part of glutamatergic synapse; part of brain) PMID:9310396; IEP (part of glutamatergic synapse; part of cerebral cortex) PMID:9310396; 1 more
- Nefh (neurofilament heavy chain): is active in, ISO
- Nefl (neurofilament light chain): is active in, IBA; IEA; ISO
- Nefm (neurofilament medium chain): is active in, IBA; ISO

GO term: postsynaptic intermediate filament cytoskeleton
The intermediate filament cytoskeleton that is part of a postsynapse.
Identifier: GO:0099160
Parent terms: is a intermediate filament cytoskeleton; is a postsynaptic cytoskeleton
